Organism: Rattus norvegicus
Source: Alliance of Genome Resources disease annotations
Evidence codes: IEA electronic annotation

Associated genes (1):
- Tmem237 (transmembrane protein 237): implicated via orthology, IEA based on TMEM237 (Hsa)

Disease: Joubert syndrome 14
A Joubert syndrome characterized by severe mental retardation, hypoplasia of the cerebellar vermis and molar tooth sign on brain imaging, hypotonia, abnormal breathing pattern in infancy, and dysmorphic facial features that has material basis in homozygous or compound heterozygous mutation in the TMEM237 gene on chromosome 2q33.
Identifier: DOID:0110983
Synonyms: JBTS14
Parent terms: is a Joubert syndrome; is a intellectual disability
